Term: neuroacanthocytosis
Species: Homo sapiens
Database: DISEASES (Jensen lab), knowledge channel; confidence from 1 to 5
Description: A neurodegenerative disease that is characterized by characterized by misshapen, spiny red blood cells (acanthocytosis) and neurological abnormalities, especially movement disorders.
Identifier: DOID:0050765
Synonyms: acanthocytosis with neurologic disorder
Parent terms: is a choreatic disease; is a Nervous System Heredodegenerative Disorders
Child terms with annotated genes: choreaacanthocytosis (1); McLeod syndrome (1)

Genes annotated directly (2):
- VPS13A (vacuolar protein sorting 13 homolog A): confidence 5, MedlinePlus
- XK (X-linked Kx blood group antigen, Kell and VPS13A binding protein): confidence 5, MedlinePlus
